Set: Cyclic vomiting syndrome
Species: Homo sapiens
Database: Enrichr library Rare Diseases AutoRIF ARCHS4 Predictions
Set type: genes associated with a disease
Resource: https://amp.pharm.mssm.edu/geneshot/

Genes (200):
CLSTN3, DNAJB5, CRAT, LRRC20, PODXL2, ABLIM2, KLC1, ASB10, MAPRE3, TRIM54, LDHD, PFKFB1, CELF3, PPFIA3, USP11, SNTA1, MB, TCAP, SV2A, TNNT1, TXLNB, MYBPC1, SMTNL1, STXBP1, ATP6V0E2,
REEP2, MYH2, PDLIM3, PCSK1N, PTP4A3, KLHL38, TNNI2, TMEM198, MYOT, PACSIN3, GPT2, CA3, MYOM1, MAP2, MAGED4B, TCEA3, PLPP7, CAMK2B, SRPK3, CASQ1, SPEG, RTN1, PERM1, RP11-766F14.2, MYO18A,
SGCA, KIF1A, NT5C1A, MAST1, ARHGAP33, PEBP4, JPT1, STYXL2, PPP2R1A, PKIA, PGAM2, CAND2, TMOD4, DYRK1B, ENO3, ACTA1, FXYD6, GYS1, PPP6R2, RBFOX1, SEPTIN3, TRDN, RP5-966M1.6, SRL, APBB1,
PLPPR2, COQ8A, MYOM2, IDH2, TMEM59L, FHL1, PCBP4, MYLK2, TNNC2, INA, KCNJ12, MYOZ1, BIN1, SEMA6C, NDRG4, FXYD1, PYGM, COX6A2, NDUFV1, ATP6V0A1, KIF1B, CKM, CACNG1, APOBEC2, SYPL2,
FHL3, ALDH4A1, FBXO40, MYADML2, KLHL41, GGT7, ENO2, RPL3L, CASTOR3P, PROB1, KIF3C, CACNB1, KLC4, KLC2, LRRC14B, CTNNA2, DPYSL5, NSG2, MYOZ3, PPDPFL, LRRC2, C10orf71, TACC2, MYBPC2, CMYA5,
PDK2, SMARCD3, AMPD1, FBP2, MYL1, SGTA, SLC25A4, ANKRD23, DHRS7C, TMEM38A, ACO2, PDE4DIP, KLHDC3, CACNA1S, PRRT2, KLHL40, WNK2, CAVIN4, LMOD2, PFKM, CORO6, RAB11B, CRMP1, MYOM3, ACTR1A,
XIRP2, NEB, STMN4, STAC3, SGCG, ACTN2, DUSP26, GOT1, NRAP, DUSP13B, RAB3A, PTPN5, SHISA4, USP13, RIMS3, HDAC5, TAGLN3, ASB2, B4GAT1, GDI1, LDB3, ATP2A1, ADSS1, SMCO1, ATCAY,
STK25, TUBB2A, DCTN1, SMTNL2, AKAP6, HJV, LRRC39, TNNT3, MAPT, PPP1R3A, BLCAP, OBSCN, APLP1, TMEM52, FITM1, MYF6, PGM1, ACHE, NGRN, EEF1A2, PPP1R3C, RTN2, MYPN, GAMT, SCN4A
